DNAJC6 (Homo sapiens): relations recorded in curated interaction databases

DNAJC6 interacts with ABRAXAS2 (BioGRID) [PMID 33957083]; ACBD3 (BioGRID) [PMID 28675297]; AHCYL1 (BioGRID) [PMID 28675297]; AP2A1 (BioGRID) [PMID 28675297]; AP2A2 (HPRD) [PMID 11470803]; AP2B1 (BioGRID) [PMID 28675297]; AP2M1 (BioGRID) [PMID 28675297, 33961781]; ATP6V0A2 (BioGRID) [PMID 33961781]; BAG2 (IntAct/BioGRID) [PMID 22365833]; BMP2K (BioGRID) [PMID 33961781]; C10orf88 (BioGRID) [PMID 33961781]; CBX1 (IntAct/BioGRID) [PMID 26496610]; CEP131 (BioGRID) [PMID 33957083]; CLINT1 (BioGRID) [PMID 33961781]; CLTA (BioGRID) [PMID 33957083, 35271311]; CLTB (BioGRID) [PMID 33961781]; CLTC (BioGRID/HPRD) [PMID 11470803, 12732633, 33957083]; CLTCL1 (BioGRID) [PMID 33961781]; COX6A1 (BioGRID) [PMID 33961781]; DLD (BioGRID) [PMID 28675297]; EPS15 (BioGRID) [PMID 33961781]; GAK (BioGRID) [PMID 33961781]; GBX1 (BioGRID) [PMID 33961781]; GNAT1 (IntAct/BioGRID) [PMID 28514442, 33961781]; GULP1 (BioGRID) [PMID 33961781].
DNAJC6 interacts with HDAC1 (IntAct/BioGRID) [PMID 26496610]; HIP1 (BioGRID) [PMID 33961781]; HK3 (BioGRID) [PMID 33961781]; IL1RL2 (IntAct/BioGRID) [PMID 28514442, 33961781]; KANK2 (BioGRID) [PMID 33957083]; KDM1A (BioGRID) [PMID 28675297]; LRPPRC (BioGRID) [PMID 28675297]; LZTR1 (BioGRID) [PMID 28675297, 33961781]; MAPK1 (BioGRID) [PMID 28675297]; MAPRE1 (BioGRID) [PMID 33957083]; MAPT (IntAct) [PMID 26269332, 35063084]; MYH13 (BioGRID) [PMID 33961781]; NOS1AP (BioGRID) [PMID 33957083]; P3H1 (BioGRID) [PMID 33957083]; PAF1 (BioGRID) [PMID 33957083]; PCNT (BioGRID) [PMID 33957083]; PEX2 (BioGRID) [PMID 28675297]; PICALM (BioGRID) [PMID 33961781]; PIK3C2A (BioGRID) [PMID 33961781]; PMPCB (BioGRID) [PMID 28675297]; PPP2R1A (BioGRID) [PMID 28675297]; PPP6R3 (BioGRID) [PMID 28675297]; RALBP1 (BioGRID) [PMID 33961781]; RCOR1 (BioGRID) [PMID 28675297]; REPS1 (BioGRID) [PMID 33961781].
DNAJC6 interacts with SDHA (BioGRID) [PMID 33957083]; SMAP2 (BioGRID) [PMID 33957083]; STAT1 (BioGRID) [PMID 32123171]; TNS3 (BioGRID) [PMID 28675297]; TRIM25 (BioGRID) [PMID 29117863]; TUBGCP5 (IntAct/BioGRID) [PMID 26496610]; VIRMA (BioGRID) [PMID 29507755]; VTI1B (BioGRID) [PMID 33961781]; WDR11 (BioGRID) [PMID 33957083].